aggresome
Homo sapiens, Harmonizome dataset GO Cellular Component Annotations 2015

An inclusion body formed by dynein-dependent retrograde transport of an aggregated protein on microtubules. (Gene Ontology, GO_0016235)

Link: http://amigo.geneontology.org/amigo/term/GO:0016235
Set type: cellular component

Genes (27):
TRIM66 SEC62 PRKN MECOM SFMBT2 SQSTM1 GIT1 EEF2 XRN2 URB2 UCMA CDH1 SYNE2 POLD1 HDAC6 UBD RNF32 DBF4B CCT8 LIN28B EID1 SKP2 SLFN11 MVB12A TRIM37
IRF2BP1 CABIN1
